Organism: Mus musculus
Source: TargetScan Mouse
Method: predicted from conserved seed matches in 3' UTRs; 8mer sites are usually the strongest, then 7mer-m8 and 7mer-A1

Predicted targets whose best site is 7mer-1a (63):
- Flad1 (flavin adenine dinucleotide synthetase 1)
- Ptpn6 (protein tyrosine phosphatase, non-receptor type 6)
- Cdyl2 (chromodomain protein, Y chromosome-like 2)
- Fam171a1 (family with sequence similarity 171, member A1)
- Bcl6 (B cell leukemia/lymphoma 6)
- Kat7 (K(lysine) acetyltransferase 7)
- Calcoco1 (calcium binding and coiled coil domain 1)
- Gpr180 (G protein-coupled receptor 180)
- Zfyve27 (zinc finger, FYVE domain containing 27)
- Ccnt2 (cyclin T2)
- Wscd2 (WSC domain containing 2)
- Mag (myelin-associated glycoprotein)
- Hnrnpul2 (heterogeneous nuclear ribonucleoprotein U-like 2)
- 4921524J17Rik (RIKEN cDNA 4921524J17 gene)
- Hycc2 (hyccin PI4KA lipid kinase complex subunit 2)
- Smad4 (SMAD family member 4)
- Rmnd5a (required for meiotic nuclear division 5 homolog A)
- Dtd2 (D-tyrosyl-tRNA deacylase 2)
- Cecr2 (CECR2, histone acetyl-lysine reader)
- Fbxw11 (F-box and WD-40 domain protein 11)
- Adgrl4 (adhesion G protein-coupled receptor L4)
- Pag1 (phosphoprotein associated with glycosphingolipid microdomains 1)
- Tada2b (transcriptional adaptor 2B)
- Metap2 (methionine aminopeptidase 2)
- Prox1 (prospero homeobox 1)
- B3galt1 (UDP-Gal:betaGlcNAc beta 1,3-galactosyltransferase, polypeptide 1)
- Lenep (lens epithelial protein)
- Tgfbr2 (transforming growth factor, beta receptor II)
- Rassf3 (Ras association (RalGDS/AF-6) domain family member 3)
- Rybp (RING1 and YY1 binding protein)
- Plvap (plasmalemma vesicle associated protein)
- Strn3 (striatin, calmodulin binding protein 3)
- Zfp385c (zinc finger protein 385C)
- Mfhas1 (malignant fibrous histiocytoma amplified sequence 1)
- Mtcl2 (microtubule crosslinking factor 2)
- Golt1b (golgi transport 1B)
- Bach2 (BTB and CNC homology, basic leucine zipper transcription factor 2)
- Etf1 (eukaryotic translation termination factor 1)
- U2af1 (U2 small nuclear ribonucleoprotein auxiliary factor (U2AF) 1)
- Ro60 (Ro60, Y RNA binding protein)
- Sumo2 (small ubiquitin-like modifier 2)
- Rad54b (RAD54 homolog B (S. cerevisiae))
- Fgf16 (fibroblast growth factor 16)
- Cdk6 (cyclin dependent kinase 6)
- Sf1 (splicing factor 1)
- Dsn1 (DSN1 homolog, MIS12 kinetochore complex component)
- Npepps (aminopeptidase puromycin sensitive)
- Cyth1 (cytohesin 1)
- Arhgef12 (Rho guanine nucleotide exchange factor 12)
- Robo2 (roundabout guidance receptor 2)
- Pisd (phosphatidylserine decarboxylase)
- Zfp189 (zinc finger protein 189)
- Zbtb7b (zinc finger and BTB domain containing 7B)
- Igbp1 (immunoglobulin (CD79A) binding protein 1)
- Nlgn3 (neuroligin 3)
- Chtf8 (CTF8, chromosome transmission fidelity factor 8)
- Klhl29 (kelch-like 29)
- Lig3 (ligase III, DNA, ATP-dependent)
- Zfp644 (zinc finger protein 644)
- Traf3 (TNF receptor-associated factor 3)
- Tcea1 (transcription elongation factor A (SII) 1)
- Satb2 (special AT-rich sequence binding protein 2)
- Psmd4 (proteasome (prosome, macropain) 26S subunit, non-ATPase, 4)

Predicted targets whose best site is 7mer-m8 (122):
- 1700037C18Rik (RIKEN cDNA 1700037C18 gene)
- Aars1 (alanyl-tRNA synthetase 1)
- Abi2 (abl interactor 2)
- Acot11 (acyl-CoA thioesterase 11)
- Adgrg6 (adhesion G protein-coupled receptor G6)
- Aftph (aftiphilin)
- Amer2 (APC membrane recruitment 2)
- Araf (Araf proto-oncogene, serine/threonine kinase)
- Arhgap5 (Rho GTPase activating protein 5)
- Atg9a (autophagy related 9A)
- Atoh8 (atonal bHLH transcription factor 8)
- Basp1 (brain abundant, membrane attached signal protein 1)
- Bcap31 (B cell receptor associated protein 31)
- Bcl2l2 (BCL2-like 2)
- Bend4 (BEN domain containing 4)
- Bicd2 (BICD cargo adaptor 2)
- Caln1 (calneuron 1)
- Camk2b (calcium/calmodulin-dependent protein kinase II, beta)
- Casp8ap2 (caspase 8 associated protein 2)
- Cavin4 (caveolae associated 4)
- Cbx5 (chromobox 5)
- Cdip1 (cell death inducing Trp53 target 1)
- Celf6 (CUGBP, Elav-like family member 6)
- Chd2 (chromodomain helicase DNA binding protein 2)
- Cit (citron)
- Cmc2 (C-X9-C motif containing 2)
- Cntn2 (contactin 2)
- Cplx2 (complexin 2)
- Ctc1 (CTS telomere maintenance complex component 1)
- Ctdsp1 (CTD small phosphatase 1)
- Cux1 (cut-like homeobox 1)
- Cyb561d1 (cytochrome b-561 domain containing 1)
- Ddx3x (DEAD box helicase 3, X-linked)
- Ddx3y (DEAD box helicase 3, Y-linked)
- Dpp10 (dipeptidylpeptidase 10)
- Dtx3 (deltex 3, E3 ubiquitin ligase)
- Efna5 (ephrin A5)
- Ei24 (etoposide induced 2.4 mRNA)
- Eif3j1 (eukaryotic translation initiation factor 3, subunit J1)
- Eif4a1 (eukaryotic translation initiation factor 4A1)
- Eif4ebp3 (eukaryotic translation initiation factor 4E binding protein 3)
- Fer (FER tyrosine kinase)
- Fgf23 (fibroblast growth factor 23)
- Fndc5 (fibronectin type III domain containing 5)
- Furin (furin, paired basic amino acid cleaving enzyme)
- Gabpb2 (GA repeat binding protein, beta 2)
- Gabre (gamma-aminobutyric acid (GABA) A receptor, subunit epsilon)
- Galntl6 (UDP-N-acetyl-alpha-D-galactosamine:polypeptide N-acetylgalactosaminyltransferase-like 6)
- Gm4861 (predicted gene 4861)
- Gpm6b (glycoprotein m6b)
- Heyl (hairy/enhancer-of-split related with YRPW motif-like)
- Hoxc9 (homeobox C9)
- Hspb7 (heat shock protein family B (small) member 7)
- Hsph1 (heat shock 105kDa/110kDa protein 1)
- Id3 (inhibitor of DNA binding 3)
- Ikzf3 (IKAROS family zinc finger 3)
- Ilrun (inflammation and lipid regulator with UBA-like and NBR1-like domains)
- Iqcb1 (IQ calmodulin-binding motif containing 1)
- Irf2bpl (interferon regulatory factor 2 binding protein-like)
- Kctd7 (potassium channel tetramerisation domain containing 7)
- Kdm2b (lysine (K)-specific demethylase 2B)
- Klf4 (Kruppel-like transcription factor 4 (gut))
- Kpna3 (karyopherin subunit alpha 3)
- Larp4 (La ribonucleoprotein 4)
- Ldlrad4 (low density lipoprotein receptor class A domain containing 4)
- Lef1 (lymphoid enhancer binding factor 1)
- Lhfpl4 (lipoma HMGIC fusion partner-like protein 4)
- Mat2a (methionine adenosyltransferase 2A)
- Meis1 (Meis homeobox 1)
- Met (met proto-oncogene, receptor tyrosine kinase)
- Miga2 (mitoguardin 2)
- Mmp15 (matrix metallopeptidase 15)
- Mmp24 (matrix metallopeptidase 24)
- Mocs2 (molybdenum cofactor synthesis 2)
- Msl1 (male specific lethal 1)
- Mxi1 (MAX interactor 1, dimerization protein)
- Nfia (nuclear factor I/A)
- Nnat (neuronatin)
- Nr6a1 (nuclear receptor subfamily 6, group A, member 1)
- Nsd1 (nuclear receptor-binding SET-domain protein 1)
- Numbl (numb-like)
- Pdlim4 (PDZ and LIM domain 4)
- Pdp2 (pyruvate dehydrogenase phosphatase catalytic subunit 2)
- Pfn4 (profilin family, member 4)
- Pitx2 (paired-like homeodomain transcription factor 2)
- Plekha1 (pleckstrin homology domain containing A1)
- Ppm1f (protein phosphatase 1F (PP2C domain containing))
- Ppp1r16b (protein phosphatase 1, regulatory subunit 16B)
- Prdm16 (PR domain containing 16)
- Prpf19 (pre-mRNA processing factor 19)
- Rab30 (RAB30, member RAS oncogene family)
- Rab5b (RAB5B, member RAS oncogene family)
- Rc3h2 (ring finger and CCCH-type zinc finger domains 2)
- Ret (ret proto-oncogene)
- Rgl2 (ral guanine nucleotide dissociation stimulator-like 2)
- Rhob (ras homolog family member B)
- Rnf225 (ring finger protein 225)
- Robo1 (roundabout guidance receptor 1)
- Sap30bp (SAP30 binding protein)
- Sdccag8 (serologically defined colon cancer antigen 8)
- Sh2d2a (SH2 domain containing 2A)
- Sh3bp5 (SH3-domain binding protein 5 (BTK-associated))
- Slc4a3 (solute carrier family 4 (anion exchanger), member 3)
- Ssr3 (signal sequence receptor, gamma)
- St8sia2 (ST8 alpha-N-acetyl-neuraminide alpha-2,8-sialyltransferase 2)
- Stard13 (StAR related lipid transfer domain containing 13)
- Syt7 (synaptotagmin VII)
- Taok3 (TAO kinase 3)
- Tcf23 (transcription factor 23)
- Tmem164 (transmembrane protein 164)
- Tmem178b (transmembrane protein 178B)
- Tns4 (tensin 4)
- Tnxb (tenascin XB)
- Ube2r2 (ubiquitin-conjugating enzyme E2R 2)
- Ubtd2 (ubiquitin domain containing 2)
- Vat1 (vesicle amine transport 1)
- Vgll4 (vestigial like family member 4)
- Vps37d (vacuolar protein sorting 37D)
- Vwc2l (von Willebrand factor C domain-containing protein 2-like)
- Zcchc3 (zinc finger, CCHC domain containing 3)
- Zfp618 (zinc finger protein 618)
- Zic4 (zinc finger protein of the cerebellum 4)

Predicted targets whose best site is 8mer (183):
Aak1, Abtb3, Ackr5, Acy1, Adarb2, Add2, Agrn, Ak1, Akt3, Alx4, Ankrd34a, Anks4b, Ano6, Arnt2, Asap3, Atf6, Atg13, Bhlha9, Bhlhe41, Casq2, Cbfa2t3, Cbln2, Ccdc117, Ccdc32, Cd82,
Cdc27, Cmpk2, Cnot2, Cobl, Col5a1, Ctdsp2, Cul3, Cygb, D5Ertd579e, Dab2ip, Dcaf12, Dll4, Dnah3, Dnajb12, Dpt, Ebf3, Egr3, Elane, Elf3, Emx2, Epn2, Faah, Faf2, Fbn2, Fcrla,
Foxs1, Fuca2, Fyttd1, Gapvd1, Gdf11, Gm11444, Gm12689, Gm21092, Gnaz, Gng7, Gorasp1, Gpr179, Grin1, Hif1an, Hoxc10, Igfbp5, Iqsec2, Irf5, Itpkc, Kcne1, Kctd16, Kitl, Lamb1, Lce3e, Lgr6,
Lingo4, Lypd6, Maco1, Maml1, Man2a1, Med13, Metrnl, Mex3c, Mfsd2a, Mga, Mpdz, Mphosph9, Mpi, Mpped2, Mrpl14, Mrpl35, Msc, Naa11, Nfyc, Nlgn2, Nova2, Nr2c1, Nr2f2, Nrp1, Nsun4,
Ntrk3, Olfml2a, Oprl1, Or10g3, Otud7a, Ovol1, P2rx5, P4hb, Pafah1b2, Pdgfa, Pik3c2b, Pik3ip1, Pik3r6, Pikfyve, Pitpnm2, Plch1, Plscr3, Plxna2, Pnkd, Pnma3, Pogz, Pou6f1, Prm2, Prr9, Prrx1,
Prrx2, Prx, Psmd2, Ptpn14, Ptpru, Qsox1, Ralgds, Rapgef3, Rasgrp4, Rcn1, Rfx1, Rgs3, Rhoq, Rreb1, Rspry1, Rtl10, Rufy2, S1pr2, Scn3b, Senp2, Sh3bp2, Sh3rf2, Shank3, Shroom4, Sit1,
Slc12a6, Slc1a2, Slc22a6, Slc25a1, Slc25a36, Slc6a8, Sorcs1, Sox1, Stard7, Stk38, Syt9, Tanc2, Tardbp, Tbkbp1, Tcam1, Tceanc2, Tctn1, Tlcd3b, Tmem132e, Tmem229a, Tor2a, Tpm2, Tram2, Trim71, Wasf2,
Wnt8b, Xkr8, Xpo6, Zbtb1, Zc2hc1c, Zfp710, Zfp827, Zscan30

microRNA family: miR-212-5p
